# hyphal septin ring

Organism: Aspergillus nidulans FGSC A4
Source: Gene Ontology annotations
Aspect: cellular component
Evidence codes: IDA direct assay

A tight ring-shaped structure that forms in the division plane within hyphae of filamentous fungi at sites where a septum will form; composed of septins as well as septin-associated proteins.

Genes annotated directly (3):
- aspB (septin aspB): located in, IDA PMID:11809826
- bud4 (protein bud4): located in, IDA PMID:22651396
- ANIA_04706 (type II myosin): located in, IDA PMID:22359575

Identifier: GO:0032168
Parent terms: is a septin ring
